# PMC8858629-CTM2-12-e702-s007.xlsx-IC DN-Unnamed 0

Organism: Homo sapiens
Source: Enrichr library Rummagene signatures
Set type: gene sets mined from supplementary tables of open-access papers
Resource: https://rummagene.com/

Labelled down (48):
BMP2 CD40 CD9 CSF1 CXCL1 CXCL2 CXCL3 CXCL5 CXCL6 DDX3X DRAP1 EMP3 ESM1 FERMT1 FOSL1 HMGA1 ICAM1 IER2 IER3 IFNGR2 IGFBP3 ISG20 KCNMA1 LAMC2 LGALS1
LIF MT-ND3 NFKBIA PDCD6 PDLIM4 PHLDA2 PKM PLAUR RHOC RPS4X S100A2 S100A3 S100A9 SDHA SH3BGRL3 TAGLN2 TFPI2 TM4SF1 TNFRSF12A TRAF1 TRH TUBB2B TXNRD1

Study: PMC8858629
